Organism: Homo sapiens
Source: Enrichr library ChEA 2022
Set type: target genes near binding peaks of a transcription factor in ChIP experiments
Resource: https://maayanlab.cloud/chea3/

Genes (92):
SF1, COPE, WDR46, SF3B5, USP8, XRCC4, CORO7, UBE4A, ATG4C, NCLN, DDX49, NFIA, PES1, TTF1, DLX3, DNAJA3, B3GNT6, NBR1, NUDT5, TMBIM4, ZDHHC6, NAT1, CCNK, SLBP, PARP4,
C1D, ELF2, TAOK3, ACTR3, FAM76B, GTF2E1, ERCC5, CYB5R4, RPL32, ING4, ZMAT2, TTC14, ZBTB41, TRAPPC6A, PEX12, MRPL18, TP53, CEP57, RAPGEF6, TOPORS, RNF121, RBL2, RBMS1, BNIP2, MEIS1,
TTC9C, RBM3, BRMS1, ACOX1, UQCRC2, RNF7, APTX, TNPO3, SMUG1, SNRPB2, RALY, FAM32A, RABL3, RNF167, ELP3, SUDS3, IGBP1, MAP3K11, GNL3L, MON1B, CD164, FDXR, SNRPA, GOLT1B, PPCS,
GTF3C5, XPO7, UFC1, CD2BP2, DPAGT1, SEC24C, BLOC1S3, YWHAZ, GSK3A, DOK2, ZNF226, RECQL, ACTR6, ERH, RBM8A, PLA2G6, IRAK4

Gene set: ELF1 17652178 ChIP-ChIP JURKAT Human
Study: PMID:17652178
